Prostaglandin D2 receptor (PTGDR)
Therapeutic Target Database, clinical trial target

Gene: PTGDR
Synonyms: Prostanoid DP receptor; PGD2 receptor; PGD receptor
Class: GPCR rhodopsin
Function: The activity of this receptor is mainly mediated by G(s) proteins that stimulate adenylate cyclase, resulting in an elevation of intracellular cAMP. A mobilization of calcium is also observed, but without formation of inositol 1,4,5-trisphosphate. Receptor for prostaglandin D2 (PGD2).

Drugs by highest clinical status
Phase 4: LAROPIPRANT (inhibitor)
Phase 3: QAW-039 (antagonist); Setipiprant (antagonist)
Phase 2: ONO-4053 (antagonist); TS-022 (agonist); S-555739 (antagonist); MK-1029 (inhibitor); AMG 853 (modulator)
Phase 1: SAR-389644 (antagonist); 192C86 (modulator); MK-1092
Clinical trial: PGF2alpha (agonist)
Discontinued in Phase 3: Laropiprant+niacin (antagonist)
Discontinued in Phase 2: S-5751 (antagonist)
Discontinued in Phase 1: ONO-4127 (antagonist)
Terminated: ZK-118182 (modulator)
Investigative: ONO-AE3-237 (antagonist); TTH 03-001 (modulator); BWA868C (antagonist); DIASTEREOMER 2 (inhibitor); SQ-27986 (agonist); RS 93520 (agonist); L-644,698 (agonist); BW 245C (agonist); ZK110841 (agonist); 15-deoxy-Delta12,14-PGJ2 (agonist); Delta12-PGJ2 (agonist); L-888,291 (agonist); PGJ2 (agonist); AH6809 (antagonist); cloprostenol (agonist); butaprost (free acid form) (agonist); PGD2 (agonist); carbacyclin (agonist); U46619 (agonist)
